mitotic spindle assembly
Arabidopsis thaliana, Gene Ontology annotations

Mitotic bipolar spindle assembly begins with spindle microtubule nucleation from the separated spindle pole body, includes spindle elongation during prometaphase, and is complete when all kinetochores are stably attached the spindle, and the spindle assembly checkpoint is satisfied.

Identifier: GO:0090307
Synonyms: spindle assembly involved in mitosis
Parent terms: is a mitotic spindle organization; is a spindle assembly; part of mitotic sister chromatid segregation
Aspect: biological process
Evidence codes: IBA biological aspect of ancestor; IMP mutant phenotype

Genes annotated directly (1):
- TPX2: involved in, IMP PMID:18941054; IBA

Genes annotated directly: involved in, IBA (12):
- AT5G37478 (TPX2 (targeting protein for Xklp2) protein family)
- AT2G36200 (P-loop containing nucleoside triphosphate hydrolases superfamily protein)
- AT5G44270 (TPX2 (targeting protein for Xklp2) protein family)
- AT2G28620 (P-loop containing nucleoside triphosphate hydrolases superfamily protein)
- GIP2 (mitotic-spindle organizing 1B-like protein (DUF3743))
- GIP1
- AT3G45850 (P-loop containing nucleoside triphosphate hydrolases superfamily protein)
- AT5G15510 (TPX2 (targeting protein for Xklp2) protein family)
- AT2G37420 (ATP binding microtubule motor family protein)
- AT3G56900 (Transducin/WD40 repeat-like superfamily protein)
- AT5G07170 (Cell cycle regulated microtubule associated protein)
- AT3G01015 (TPX2 (targeting protein for Xklp2) protein family)
